Gene set: Varicocele
Species: Homo sapiens
Database: Harmonizome dataset DisGeNET Gene-Disease Associations
Link: https://www.disgenet.org/browser/0/1/0/C0042341
Set type: disease
Association: gene-disease associations curated from genetic association studies
Measurement: genetic association by data aggregation from genome-wide association and other genetic association studies

Genes (98):
- ACP1 (acid phosphatase 1)
- ACP3 (acid phosphatase 3)
- ACTB (actin beta)
- AGRP (agouti related neuropeptide)
- AKT1 (AKT serine/threonine kinase 1)
- ANXA2 (annexin A2)
- APOA1 (apolipoprotein A1)
- AR (androgen receptor)
- ARTN (artemin)
- ASAP1 (ArfGAP with SH3 domain, ankyrin repeat and PH domain 1)
- ASAP2 (ArfGAP with SH3 domain, ankyrin repeat and PH domain 2)
- ATG7 (autophagy related 7)
- BAX (BCL2 associated X, apoptosis regulator)
- BCL2 (BCL2 apoptosis regulator)
- BECN1 (beclin 1)
- BNIP3 (BCL2 interacting protein 3)
- BRD2 (bromodomain containing 2)
- CASP3 (caspase 3)
- CASP9 (caspase 9)
- CAT (catalase)
- CCND1 (cyclin D1)
- CDK4 (cyclin dependent kinase 4)
- CHPT1 (choline phosphotransferase 1)
- CLDN11 (claudin 11)
- CRISP3 (cysteine rich secretory protein 3)
- CTH (cystathionine gamma-lyase)
- DEFB126 (defensin beta 126)
- DHDDS (dehydrodolichyl diphosphate synthase subunit)
- DNASE1 (deoxyribonuclease 1)
- ERAL1 (Era like 12S mitochondrial rRNA chaperone 1)
- ESR1 (estrogen receptor 1)
- FAM47C (family with sequence similarity 47 member C)
- FAS (Fas cell surface death receptor)
- FASLG (Fas ligand)
- FASN (fatty acid synthase)
- FN1 (fibronectin 1)
- GABPA (GA binding protein transcription factor subunit alpha)
- GNLY (granulysin)
- GSTK1 (glutathione S-transferase kappa 1)
- GSTM1 (glutathione S-transferase mu 1)
- GSTM2 (glutathione S-transferase mu 2)
- GSTO2 (glutathione S-transferase omega 2)
- GSTT1 (glutathione S-transferase theta 1)
- HIF1A (hypoxia inducible factor 1 subunit alpha)
- HMOX1 (heme oxygenase 1)
- HPGDS (hematopoietic prostaglandin D synthase)
- HSP90AA1 (heat shock protein 90 alpha family class A member 1)
- HSPA2 (heat shock protein family A (Hsp70) member 2)
- HSPA4 (heat shock protein family A (Hsp70) member 4)
- HSPD1 (heat shock protein family D (Hsp60) member 1)
- IGFBP7 (insulin like growth factor binding protein 7)
- IL18 (interleukin 18)
- IL1A (interleukin 1 alpha)
- IL1B (interleukin 1 beta)
- IL37 (interleukin 37)
- IL6 (interleukin 6)
- KIF5B (kinesin family member 5B)
- KISS1R (KISS1 receptor)
- LEP (leptin)
- LEPR (leptin receptor)
- LYPD5 (LY6/PLAUR domain containing 5)
- MAP1LC3A (microtubule associated protein 1 light chain 3 alpha)
- MEFV (MEFV innate immunity regulator, pyrin)
- MGLL (monoglyceride lipase)
- MRPS30 (mitochondrial ribosomal protein S30)
- MT-CO2 (mitochondrially encoded cytochrome c oxidase II)
- MTA1 (metastasis associated 1)
- MTHFR (methylenetetrahydrofolate reductase)
- MTOR (mechanistic target of rapamycin kinase)
- MTPAP (mitochondrial poly(A) polymerase)
- NFE2L2 (NFE2 like bZIP transcription factor 2)
- NLRP3 (NLR family pyrin domain containing 3)
- NOS3 (nitric oxide synthase 3)
- OGG1 (8-oxoguanine DNA glycosylase)
- PAPOLA (poly(A) polymerase alpha)
- PDAP1 (PDGFA associated protein 1)
- PIK3CA (phosphatidylinositol-4,5-bisphosphate 3-kinase catalytic subunit alpha)
- PRDX5 (peroxiredoxin 5)
- PRM1 (protamine 1)
- PROK2 (prokineticin 2)
- PROKR1 (prokineticin receptor 1)
- PTEN (phosphatase and tensin homolog)
- RARA (retinoic acid receptor alpha)
- REG3A (regenerating family member 3 alpha)
- RETN (resistin)
- ROPN1 (rhophilin associated tail protein 1)
- SHH (sonic hedgehog signaling molecule)
- SIRT1 (sirtuin 1)
- SLCO6A1 (solute carrier organic anion transporter family member 6A1)
- SNRPN (small nuclear ribonucleoprotein polypeptide N)
- SOD1 (superoxide dismutase 1)
- STAT1 (signal transducer and activator of transcription 1)
- TLR2 (toll like receptor 2)
- TLR4 (toll like receptor 4)
- TNF (tumor necrosis factor)
- TRPV1 (transient receptor potential cation channel subfamily V member 1)
- TUSC2 (tumor suppressor 2, mitochondrial calcium regulator)
- VEGFA (vascular endothelial growth factor A)
